Mood Disorders
Homo sapiens, Harmonizome dataset HuGE Navigator Gene-Phenotype Associations

Set type: phenotype
Association: gene-phenotype associations by automated GWAS curation
Measurement: genetic association by text-mining

Genes (277):
ABAT, ABCB1, ABI3BP, ACE, ACHE, ACTN2, ADCY7, ADH1A, ADH1B, ADH1C, ADH4, ADH5, ADH6, ADH7, ADORA2A, ADRA1A, ADRA2A, ADRA2B, ADRA2C, ADRB2, AKR1C4, ALDH1A1, ALDH2, ANK3, ANKK1,
APOE, AR, ARRB2, AUTS2, AVP, AVPR1A, AVPR1B, BDNF, BHLHE40, BHLHE41, BMAL1, BMAL2, CACNA1C, CARTPT, CAT, CCK, CCKAR, CCKBR, CCL2, CDK5R1, CHRM1, CHRM2, CHRM3, CHRM4, CHRM5,
CHRNA4, CHRNB2, CLINT1, CLOCK, CNR1, CNTN5, CNTN6, COMT, CORT, CREB1, CRH, CRHBP, CRHR1, CRHR2, CRIPT, CRP, CRY1, CRY2, CSNK1E, CYP2C19, CYP2D6, CYP2E1, DAO, DAOA, DBH,
DBI, DBP, DDC, DGCR6, DISC1, DLG1, DLG2, DRD1, DRD2, DRD3, DRD4, DRD5, EDN1, ESR1, ESR2, FAAH, FEV, FKBP5, FOS, FOSL1, FOSL2, FZD3, FZD9, GABBR1, GABRA1,
GABRA2, GABRA3, GABRA4, GABRA5, GABRA6, GABRB1, GABRB2, GABRB3, GABRD, GABRE, GABRG2, GABRG3, GABRQ, GAD1, GAD2, GAL, GALR1, GALR3, GCHFR, GDF2, GLO1, GLRA1, GLRA2, GLRB, GNB3,
GNRHR2, GPHN, GPR50, GRIA1, GRIA2, GRIK1, GRIN1, GRIN2A, GRIN2B, GRIN2C, GRIN3B, GRK3, GRM1, GRM2, GRM3, GRM5, GRM7, GRM8, GSK3B, GSTM1, GSTT1, HCN4, HCRT, HCRTR1, HCRTR2,
HES6, HOMER1, HSD3B2, HSPA1L, HTR1A, HTR1B, HTR2A, HTR2C, HTR3A, HTR3B, HTR5A, HTR6, HTT, IFNG, IL10, IL1A, IL1B, IL1RN, IL6, IMMP2L, IMPA2, JUN, LEP, LIN7C, LRRK2,
MAGEL2, MAOA, MAOB, MAPK1, MAPK14, MAPK3, MPDZ, MTHFR, NFIL3, NGF, NIPA1, NLGN1, NOS1AP, NOS2, NOTCH4, NPAS2, NPPC, NPR3, NPTX2, NPY, NPY1R, NPY2R, NPY5R, NR1D1, NR3C1,
NR3C2, NRG3, NRXN3, NSF, NTRK2, NTRK3, NTSR1, NTSR2, OATP1, OPRD1, OPRK1, OPRL1, OPRM1, OXT, OXTR, P2RX7, PAWR, PBRM1, PDYN, PENK, PER1, PER2, PER3, PLA2G4A, PLCB4,
PLCD1, PNOC, POMC, PPP1R1B, PPP3CC, PRKCE, PRL, PRLR, PRODH, RORA, RTN4R, S100B, SAT1, SCT, SDK1, SERPINA1, SHMT1, SLC18A2, SLC1A1, SLC1A2, SLC29A1, SLC32A1, SLC6A11, SLC6A13, SLC6A2,
SLC6A3, SLC6A4, SLC6A7, SMOX, SMS, SOD2, SRD5A1, SSTR5, ST8SIA2, TAAR6, TAC1, TACR1, TBX1, TFIP11, TIMELESS, TNF, TPH1, TPH2, TRH, TSNAX, TSPO, UST, VDR, VIP, VPS13A,
WFS1, XK
